Mcs4 RR-MAPKKK complex
Candida dubliniensis CD36, Gene Ontology annotations

A protein complex that consists of a phospho relay component and a MAPK cascade component. The complex is involved in signaling oxidative stress and osmostress.

Identifier: GO:1990315
Parent terms: is a protein-containing complex
Aspect: cellular component
Evidence codes: IEA electronic annotation

Genes annotated directly (3):
- SSK1 (mitogen-activated protein kinase kinase kinase): part of, IEA
- TDH3 (glyceraldehyde-3-phosphate dehydrogenase (phosphorylating)): part of, IEA
- SSK2 (mitogen-activated protein kinase kinase kinase): part of, IEA
